GDP-L-fucose synthase activity
Bos taurus, Gene Ontology annotations

Catalysis of the reaction: GDP-L-fucose + NAD+ = GDP-4-dehydro-6-deoxy-D-mannose + NADH + H+.

Identifier: GO:0050577
Parent terms: is a oxidoreductase activity, acting on the CH-OH group of donors, NAD or NADP as acceptor
Aspect: molecular function
Evidence codes: IBA biological aspect of ancestor; IEA electronic annotation

Genes annotated directly (1):
- GFUS (GDP-L-fucose synthase): enables, IEA; IBA
